GO term: actin filament bundle assembly
Species: Macaca mulatta
Database: Gene Ontology annotations
Description: The assembly of actin filament bundles; actin filaments are on the same axis but may be oriented with the same or opposite polarities and may be packed with different levels of tightness.
Identifier: GO:0051017
Parent terms: is a cellular component assembly; is a actin filament bundle organization
Child terms with annotated genes: contractile actin filament bundle assembly (13); parallel actin filament bundle assembly (8)
Aspect: biological process
Evidence codes: IBA biological aspect of ancestor; IEA electronic annotation; ISS sequence or structural similarity

Genes annotated directly (6):
- AIF1 (allograft inflammatory factor 1): involved in, IEA; IBA; ISS
- DPYSL3 (dihydropyrimidinase like 3): involved in, ISS
- FSCN1 (fascin actin-bundling protein 1): involved in, IEA; IBA
- LCP1 (lymphocyte cytosolic protein 1): involved in, IBA; IEA
- MYO1B (myosin IB): involved in, ISS
- PLS1 (plastin 1): involved in, IBA; IEA

Genes annotated directly: involved in, IEA (13):
- SWAP70 (switching B cell complex subunit SWAP70)
- CERS5 (ceramide synthase 5)
- RHOD (ras homolog family member D)
- PARVA (parvin alpha)
- CORO1B (coronin 1B)
- ACTN1 (actinin alpha 1)
- MARCKS (myristoylated alanine rich protein kinase C substrate)
- ADD2 (adducin 2)
- EZR (ezrin)
- PLS3 (plastin 3)
- EPS8 (EGFR pathway substrate 8, signaling adaptor)
- CNP (2',3'-cyclic nucleotide 3' phosphodiesterase)
- ILK (integrin linked kinase)

Genes annotated directly: involved in, IBA (12):
MICAL1, BAIAP2L1, FSCN3, FAM107A, CALD1, AIF1L, BAIAP2L2, FSCN2, LIMD2, SHROOM1, ESPNL, BAIAP2

Further genes annotated to more specific terms (19):
TNFAIP1, SPIRE2, FAM171A1, ZYX, SPIRE1, CUL3, PHACTR1, KCTD13, MYL9, SRC, FMN1, ESPN, WASL, FHDC1, FMN2, LUZP1, RHOA, ARRB1, ITGB5
